Gangliocytoma
Homo sapiens, Enrichr library Rare Diseases AutoRIF ARCHS4 Predictions

Set type: genes associated with a disease
Resource: https://amp.pharm.mssm.edu/geneshot/

Genes (200):
AARS1, ABL1, ACIN1, ACLY, ACTN4, ADIPOR2, AGT, AHCY, AKT1S1, ALDH4A1, ALYREF, AMBP, ANKRD52, AP1S1, AP3D1, APH1A, ATAD3A, ATRN, ATXN2L, BAG6, BCAR1, BLTP2, BSG, C4A, CAD,
CALR, CARM1, CCAR2, CCT7, CDC42BPB, CDC42EP1, CDK16, CENPB, CERS2, CHERP, CLPTM1, CLTC, CLUH, COPG1, CTNNA1, DAG1, DDB1, DDX54, DHCR7, DHX37, DVL1, DVL3, E2F1, EEF2, EIF3B,
EIF3C, EIF4G1, EIF4H, EIF5A, ERF, F2, FAM168B, FBXL19, FGFR4, FOXM1, FSCN1, FUBP3, GALNT2, GANAB, GATAD2A, GCN1, GIPC1, GLUD1, GPS1, GTF3C1, HCFC1, HDGF, HDLBP, HIRA, HNRNPL,
HNRNPUL1, HUWE1, HYOU1, ICMT, ILF3, INCENP, INF2, INPPL1, INTS1, IPO4, IPO7, IRAK1, KDELR1, KDM5C, KHSRP, KIFC1, LARP1, LMNB2, LONP1, LRP5, LRPPRC, LRRC59, LSS, MAZ, MGAT4B,
MLEC, MOGS, MYBBP1A, NACC1, NCAPD2, NCLN, NDST1, NELFB, NFE2L1, NOC2L, NOMO1, NOMO2, NOP9, NPLOC4, P4HB, PC, PCNX3, PCYT2, PDIA4, PES1, PHRF1, PIK3R2, PIP5K1A, PKM, PLCB3,
POFUT1, POM121, POR, PPP1R14B, PPP5C, PRKCSH, PROC, PRPF19, PRPF8, PRRC2A, PSMD3, PTBP1, PTMS, PTPA, PTPN11, PYCR1, RAD23B, RANGAP1, RAVER1, REPIN1, RNF40, RPTOR, RRBP1, SCAF1, SCARB1,
SCRIB, SDF4, SEC61A1, SEMA4G, SENP3, SERPINF2, SLC12A4, SLC25A10, SLC27A4, SLC39A14, SLC39A7, SLC4A2, SMARCD1, SMG5, SMPD4, SND1, SNRNP200, SREBF2, SSRP1, STIP1, STRN4, SUPT6H, SURF4, SZRD1, TAOK2,
TBC1D9B, THOP1, TM9SF4, TMEM63B, TPD52L2, TRAF7, TRAP1, TRIM28, TRRAP, U2AF2, UBA1, UBE3C, UBFD1, UBQLN4, UPF1, USP5, VARS1, VAV2, VCP, WDR5, YBX1, YKT6, ZC3H7B, ZDHHC5, ZNF768
